microRNA set: mir-652
Organism: Rattus norvegicus
Source: miEAA, miRBase Family precursor

microRNAs (1):
rno-mir-652
